Compound: GW692089A
Species: Homo sapiens
Database: Probes & Drugs

Targets (14):
- ADCK5 (aarF domain containing kinase 5): inhibitor; biochemical pActivity 5.75
- AKT2 (AKT serine/threonine kinase 2): inhibitor; biochemical pActivity 5.62
- CDK4 (cyclin dependent kinase 4): inhibitor; biochemical pActivity 5.66
- CDK6 (cyclin dependent kinase 6): inhibitor; biochemical pActivity 5.64
- DDR1 (discoidin domain receptor tyrosine kinase 1): inhibitor; biochemical pActivity 5.99
- GRK2 (G protein-coupled receptor kinase 2): inhibitor; biochemical pActivity 5.82
- KDR (kinase insert domain receptor): biochemical pActivity 7.57
- MAP2K2 (mitogen-activated protein kinase kinase 2): inhibitor; biochemical pActivity 5.7
- NNT (nicotinamide nucleotide transhydrogenase): inhibitor; biochemical pActivity 5.72
- NQO1 (NAD(P)H quinone dehydrogenase 1): inhibitor; biochemical pActivity 5.74
- RIOK2 (RIO kinase 2): inhibitor; biochemical pActivity 5.66
- STK26 (serine/threonine kinase 26): inhibitor; biochemical pActivity 5.76
- TEK (TEK receptor tyrosine kinase): biochemical pActivity 7.22; cellular pActivity 7.39
- TP53RK (TP53 regulating kinase): inhibitor; biochemical pActivity 5.85
